Organism: Homo sapiens
Source: DrugCentral

Targets (10):
- CTSA (cathepsin A): inhibitor; pIC50 7; enzyme
- CTSV (cathepsin V): pIC50 5.87; enzyme
- CTSS (cathepsin S): pIC50 6.52; enzyme
- ELANE (elastase, neutrophil expressed): pIC50 6.17; enzyme
- CTSK (cathepsin K): pIC50 6.2; enzyme
- CTSL (cathepsin L): pIC50 5.46; enzyme
- CMA1 (chymase 1): pIC50 7.59; enzyme
- CTSB (cathepsin B): pIC50 6.68; enzyme
- PLG (plasminogen): pIC50 5.06; enzyme
- CELA1 (chymotrypsin like elastase 1): pIC50 7.52; enzyme

Compound: telaprevir
